# brexanolone catabolic process

Organism: Mus musculus
Source: Gene Ontology annotations
Aspect: biological process
Evidence codes: IEA electronic annotation; ISO sequence orthology; ISS sequence or structural similarity

The chemical reactions and pathways resulting in the breakdown of brexanolone.

Genes annotated directly (1):
- Hsd17b6 (hydroxysteroid (17-beta) dehydrogenase 6): involved in, ISS; IEA; ISO

Identifier: GO:0062175
Synonyms: allopregnanolone breakdown; allopregnanolone catabolic process; allopregnanolone catabolism; allopregnanolone degradation; allotetrahydroprogesterone breakdown; allotetrahydroprogesterone catabolic process
Parent terms: is a steroid catabolic process; is a ketone catabolic process; is a brexanolone metabolic process
